Organism: Bos taurus
Source: Gene Ontology annotations
Aspect: biological process
Evidence codes: IEA electronic annotation

Genes annotated directly (1):
- APOA2 (apolipoprotein A2): involved in, IEA

GO term: negative regulation of cholesterol import
Any process that decreases the rate, frequency or extent of cholesterol import. Cholesterol import is the directed movement of cholesterol into a cell or organelle.
Identifier: GO:0060621
Parent terms: is a negative regulation of cholesterol transport; is a regulation of cholesterol import
Regulates: negatively regulates cholesterol import
